GO term: G protein-coupled olfactory receptor activity
Species: Rattus norvegicus
Database: Gene Ontology annotations
Description: Combining with an odorant and transmitting the signal across the membrane by activating an associated G-protein; promotes the exchange of GDP for GTP on the alpha subunit of a heterotrimeric G-protein complex.
Identifier: GO:0038022
Synonyms: G-protein coupled odorant receptor activity; G-protein coupled olfactory receptor activity; olfactory receptor activity, G-protein coupled
Parent terms: is a G protein-coupled receptor activity; is a olfactory receptor activity
Aspect: molecular function
Evidence codes: IEA electronic annotation; ISO sequence orthology; ISS sequence or structural similarity

Genes annotated directly (1):
- Or6a2 (olfactory receptor family 6 subfamily A member 2): enables, ISS; IEA; ISO

Genes annotated directly: enables, ISO (6):
- Olr1469 (olfactory receptor Olr1469)
- Olr59 (olfactory receptor 59)
- Or1a1 (olfactory receptor family 1 subfamily A member 1)
- Or1a1b (olfactory receptor family 1 subfamily A member 1B)
- Or1ad5 (olfactory receptor family 1 subfamily AD member 5)
- Or5an1 (olfactory receptor family 5 subfamily AN member 1)
